Transcription factor: SOX30 (SRY-box transcription factor 30)
Species: Homo sapiens
Database: ChEA3 tissue library, fibroblast
Content: genes co-expressed with the factor in samples of this tissue

Co-expressed genes (300):
AP001425.14, PGBP, RP13-977E11.1, TARS2P1, FNDC3CP, CH507-236L23.4, RP11-646J21.7, ANKRD26P2, PRSS58, OR4C9P, OR4A46P, CTD-2343P13.1, RP3-492P14.2, OR52E6, BECN1P2, AC092646.1, C7orf33, OR11H4, USP17L18, CT45A2, OR10T2, RP11-638L3.2, CRYAA, CCDC166, IFNWP18,
CTD-2564P9.3, UGT2B25P, RP11-775A1.2, AC062016.3, OR4C14P, IGHV3-57, IGHEP1, OR4A18P, IGKV1-37, AC016907.2, RP11-810K23.10, AGGF1P4, OR6C74, RP11-554D14.1, OR13C8, ZNF285CP, OR5L2, RP11-813N20.2, VN1R9P, RP11-983G14.5, RP11-589F4.2, RP11-61D1.3, RP11-127H13.1, RP11-983G14.2, AC079776.6,
OR6B2, CLDN25, MTCYBP20, AC006022.4, ANHX, TSPY10, AC016908.1, OR7E8P, OR4V1P, MAGEA7P, RP4-555N2.4, IGHV3-42, RP11-266I3.9, TRIM43CP, FAM90A14, OR1X5P, FAM90A6P, KRTAP12-2, CSHL1, AC012075.1, FAM90A5, RP11-59E19.3, RP1-272E8.2, OR4G1P, KRTAP10-5,
KRTAP4-6, IGHV1OR15-3, OR4A43P, CYP11B2, TUBA3GP, RAC1P8, MTND2P11, CEACAM18, RP11-91K8.4, RP11-60C6.3, RNASE9, WBP1LP1, EIF2AP4, RP11-500M10.1, CBLN4, DUX4L20, DUX4L22, DUX4L23, DUX4L24, GLYATL3, IL22RA2, RP11-81M19.1, GTF2IP3, VN1R96P, RP11-402P6.15,
SSU72L2, GSTA7P, GUCA2B, MGAT2P2, OR5M8, GCSHP1, OR2M5, SLITRK2, OR7E25P, DUX4L25, LRIT2, SPATA31D2P, OR4D11, OR4K1, GHC-602D8.2, DSCR4, RP11-368M16.10, MAGEB16, OR9A1P, AC007115.3, MTND4P34, HM190170.1, TNP2, STATH, RP11-90K18.1,
RP11-68L18.2, NXNP1, MROH2A, VN1R5, RP11-314A15.2, TGM7, CLDN17, NKX6-3, THAP12P5, RP11-659P15.2, OR1G1, SALL4P2, RP11-321E2.8, CTC-344H19.6, SLC38A8, RP11-382F24.1, REXO1L12P, MS4A8, UGT2A3, SPPL2C, FOXD4L4, RP11-536C10.20, BSNDP4, RP11-126O22.4, TRIM49D2,
CICP18, NIPA2P1, DUX4L35, OR4D7P, SCGB1D1, OR2M4, RP11-1360M22.2, EXOGP1, RP11-810K23.6, OR9L1P, FGF3, NMNAT1P2, EIF4BP4, RP13-266I11.1, GOLGA8CP, GOLGA6B, AC079355.1, AC073135.8, CICP6, CENPUP1, AC069513.1, SIGLEC28P, OR52M2P, AC103564.6, CCDC63,
ZDHHC20P4, TSPY3, CCDC187, PTCD2P2, RP11-294C11.1, OR2Y1, RP11-404F10.6, AC098826.5, CLEC19A, PPP1R26P4, UGT2B26P, DUX4L16, MYO5BP2, AGGF1P5, CXCR2P1, MAGEA11, RP11-342M3.2, SLC22A24, PPP1R14BP5, MYO1A, TCP10L3, APOBEC1, MRGPRX4, FAM47B, SLC9B1P2,
RESP18, PHB1P17, POM121L8P, TRPC7, FAM90A27P, PVALEF, KRABD5P1, LCN6, GPR6, CTD-2557P19.4, GGT3P, PRR20C, SFTPA1, ZNF209P, FAM90A24, SERPINA4, TACC1P1, KCNK4, NLRP13, LRIT1, TAS2R62P, RP11-119H12.3, CH507-210P18.3, SLC22A8, RP11-603B13.1,
OR7E121P, LIPF, RP11-216M21.4, RP4-614C10.3, AC111200.7, SLC2A3P2, RP11-335L23.2, REG1B, ACTRT1, TRIML1, KRT37, RP1-300I2.2, MTND5P27, RP11-203F10.1, CALCA, ZNF971P, RP11-399D15.1, BTN1A1, TUBA3C, SLC17A3, WNT1, ZNF705EP, GAS2L1P2, CCNB2P1, MTCYBP29,
RP11-643A5.1, RP13-359K18.1, RP11-463J7.1, NENFP3, OR10AD1, CTC-235G5.2, MTND5P34, RP11-758H6.1, RP11-774G5.1, OSBPL9P4, RP11-265D19.8, MTCYBP8, CEACAMP3, IGHV1OR15-9, RP11-107P7.2, RP11-550A9.1, AF003529.2, OR5AQ1P, RP11-123G9.1, DRD5P2, VN1R35P, IGHV3OR16-16, TUBBP11, CTC-394G3.2, DEFB106A,
UBTFL5, OR11H5P, RP11-323K10.1, OR4C11, RP11-1109M24.15, B4GALNT2P1, KNOP1P5, RP5-1025A1.2, VN1R66P, RP11-536P16.5, SAPCD2P4, RIOK3P1, RP11-728D14.6, RBMY1J, RP11-521C20.1, YRDCP3, OR8A3P, RPS2P25, SSR1P1, CDK2AP2P3, RP11-188P8.3, OR5M1, RP1-164L12.1, RP11-468N14.09, TRAV14DV4
